microRNA set: structural constituent of presynapse (GO:0099181)
Species: Mus musculus
Database: miEAA, GO Annotations indirect mature

microRNAs (1):
- mmu-miR-181a-5p
